Organism: Mus musculus
Source: miEAA, GO Annotations indirect mature

microRNAs (5):
mmu-miR-124-3p, mmu-miR-125b-1-3p, mmu-miR-133a-3p, mmu-miR-150-5p, mmu-miR-1a-3p

microRNA set: positive regulation of transcription by glucose (GO:0046016)
